Pan paniscus: curated Gene Ontology annotations
Source: UniProt-GOA
Evidence codes: ISS sequence or structural similarity

2'-5'-oligoadenylate synthetase activity (molecular function, GO:0001730)
- oas1 (2'-5' oligoadenylate synthase): enables, ISS

3'-5' exonuclease activity (molecular function, GO:0008408)
- APEX1 (DNA repair nuclease/redox regulator APEX1): enables, ISS

C-C chemokine receptor activity (molecular function, GO:0016493)
- CCR5 (C-C chemokine receptor type 5): enables, ISS

DNA binding (molecular function, GO:0003677)
- ZBTB32 (Zinc finger and BTB domain-containing protein 32): enables, ISS
- FOXP2 (Forkhead box protein P2): enables, ISS
- MYC (Myc proto-oncogene protein): enables, ISS
- HESX1 (Homeobox expressed in ES cells 1): enables, ISS

DNA-(abasic site) binding (molecular function, GO:0140431)
- APEX1: enables, ISS

DNA-(apurinic or apyrimidinic site) endonuclease activity (molecular function, GO:0003906)
- APEX1: enables, ISS

DNA-binding transcription factor activity (molecular function, GO:0003700)
- MEOX1 (Homeobox protein MOX-1): enables, ISS

DNA-binding transcription factor activity, RNA polymerase II-specific (molecular function, GO:0000981)
- MYC: enables, ISS

E-box binding (molecular function, GO:0070888)
- MYC: enables, ISS

L-asparagine:sodium symporter activity (molecular function, GO:0140901)
- SLC38A2 (Sodium-coupled neutral amino acid symporter 2): enables, ISS

L-glutamine transmembrane transporter activity (molecular function, GO:0015186)
- SLC38A2: enables, ISS

N-acetyl-beta-D-glucosaminide beta-(1,3)-galactosyltransferase activity (molecular function, GO:0008499)
- B3GALT1 (Beta-1,3-galactosyltransferase 1): enables, ISS

NADH dehydrogenase (ubiquinone) activity (molecular function, GO:0008137)
- MT-ND4 (NADH-ubiquinone oxidoreductase chain 4): enables, ISS
- MT-ND2 (NADH-ubiquinone oxidoreductase chain 2): enables, ISS
- MT-ND6 (NADH-ubiquinone oxidoreductase chain 6): enables, ISS
- MT-ND4L (NADH-ubiquinone oxidoreductase chain 4L): enables, ISS
- MT-ND3 (NADH-ubiquinone oxidoreductase chain 3): enables, ISS
- MT-ND5 (NADH-ubiquinone oxidoreductase chain 5): enables, ISS

RNA polymerase II cis-regulatory region sequence-specific DNA binding (molecular function, GO:0000978)
- HESX1: enables, ISS

UDP-N-acetylglucosamine transmembrane transporter activity (molecular function, GO:0005462)
- SLC35G3 (Solute carrier family 35 member G3): enables, ISS

acidic amino acid transmembrane transporter activity (molecular function, GO:0015172)
- SLC38A2: enables, ISS

alanine:sodium symporter activity (molecular function, GO:0015655)
- SLC38A2: enables, ISS

amino acid transmembrane transporter activity (molecular function, GO:0015171)
- SLC38A2: enables, ISS

amino acid:sodium symporter activity (molecular function, GO:0005283)
- SLC38A2: enables, ISS

anandamide 11,12 epoxidase activity (molecular function, GO:0062188)
- CYP2D6 (Cytochrome P450 2D6): enables, ISS

anandamide 14,15 epoxidase activity (molecular function, GO:0062189)
- CYP2D6: enables, ISS

anandamide 8,9 epoxidase activity (molecular function, GO:0062187)
- CYP2D6: enables, ISS

apolipoprotein binding (molecular function, GO:0034185)
- PCSK9 (Proprotein convertase subtilisin/kexin type 9): enables, ISS

chromatin DNA binding (molecular function, GO:0031490)
- APEX1: enables, ISS

class II DNA-(apurinic or apyrimidinic site) endonuclease activity (molecular function, GO:0052720)
- APEX1: enables, ISS

copper ion binding (molecular function, GO:0005507)
- SNCA (Alpha-synuclein): enables, ISS

cytidine deaminase activity (molecular function, GO:0004126)
- APOBEC3G (DNA dC->dU-editing enzyme APOBEC-3G): enables, ISS

cytochrome-c oxidase activity (molecular function, GO:0004129)
- MT-CO3 (Cytochrome c oxidase subunit 3): enables, ISS
- MT-CO2 (Cytochrome c oxidase subunit 2): enables, ISS; contributes to, ISS
- MT-CO1 (Cytochrome c oxidase subunit 1): enables, ISS; contributes to, ISS

damaged DNA binding (molecular function, GO:0003684)
- APEX1: enables, ISS

double-stranded DNA 3'-5' DNA exonuclease activity (molecular function, GO:0008311)
- APEX1: enables, ISS

glycine:sodium symporter activity (molecular function, GO:0015375)
- SLC38A2: enables, ISS

heme binding (molecular function, GO:0020037)
- CYP2D6: enables, ISS

heparan sulfate binding (molecular function, GO:1904399)
- PPIA (Peptidyl-prolyl cis-trans isomerase A): enables, ISS

identical protein binding (molecular function, GO:0042802)
- SNCA: enables, ISS
- ALDH5A1 (Succinate-semialdehyde dehydrogenase, mitochondrial): enables, ISS
- MSTN (Growth/differentiation factor 8): enables, ISS

integrin binding (molecular function, GO:0005178)
- PPIA: enables, ISS

lipopolysaccharide immune receptor activity (molecular function, GO:0001875)
- TLR4 (Toll-like receptor 4): enables, ISS

low-density lipoprotein particle binding (molecular function, GO:0030169)
- PCSK9: enables, ISS

neutral L-amino acid transmembrane transporter activity (molecular function, GO:0015175)
- SLC38A2: enables, ISS

neutral L-amino acid:sodium symporter activity (molecular function, GO:0005295)
- SLC38A2: enables, ISS

nuclear estrogen receptor binding (molecular function, GO:0030331)
- DNAAF4 (Dynein axonemal assembly factor 4): enables, ISS

oxidoreductase activity (molecular function, GO:0016491)
- APEX1: enables, ISS

pattern recognition receptor activity (molecular function, GO:0038187)
- TRIM5 (Tripartite motif-containing protein 5): enables, ISS

peptidyl-prolyl cis-trans isomerase activity (molecular function, GO:0003755)
- PPIA: enables, ISS

proline:sodium symporter activity (molecular function, GO:0005298)
- SLC38A2: enables, ISS

protein heterodimerization activity (molecular function, GO:0046982)
- SIM1 (Single-minded homolog 1): enables, ISS
- ZHX1 (Zinc fingers and homeoboxes protein 1): enables, ISS

protein homodimerization activity (molecular function, GO:0042803)
- APOA1 (Apolipoprotein A-I): enables, ISS
- FOXP2: enables, ISS

protein-containing complex binding (molecular function, GO:0044877)
- MYC: enables, ISS

proton channel activity (molecular function, GO:0015252)
- MT-ATP6 (ATP synthase F(0) complex subunit a): enables, ISS

quinol-cytochrome-c reductase activity (molecular function, GO:0008121)
- UQCRFS1 (Cytochrome b-c1 complex subunit Rieske, mitochondrial): enables, ISS

receptor antagonist activity (molecular function, GO:0048019)
- ASIP (Agouti-signaling protein): enables, ISS

sequence-specific DNA binding (molecular function, GO:0043565)
- MEOX1: enables, ISS
- ZNF24 (Zinc finger protein 24): enables, ISS

succinate-semialdehyde dehydrogenase (NAD+) activity (molecular function, GO:0004777)
- ALDH5A1: enables, ISS

transcription cis-regulatory region binding (molecular function, GO:0000976)
- MSX2 (Homeobox protein MSX-2): enables, ISS

type 1 melanocortin receptor binding (molecular function, GO:0070996)
- ASIP: enables, ISS

ubiquitin-protein transferase activity (molecular function, GO:0004842)
- TRIM5: enables, ISS

very-low-density lipoprotein particle binding (molecular function, GO:0034189)
- PCSK9: enables, ISS

zinc ion binding (molecular function, GO:0008270)
- ZBTB32: enables, ISS

DNA damage response (biological process, GO:0006974)
- MYC: involved in, ISS

DNA repair (biological process, GO:0006281)
- APEX1: involved in, ISS

G1/S transition of mitotic cell cycle (biological process, GO:0000082)
- MYC: involved in, ISS

GABA catabolic process (biological process, GO:0009450)
- ALDH5A1: involved in, ISS

L-glutamine import across plasma membrane (biological process, GO:1903803)
- SLC38A2: involved in, ISS

L-proline import across plasma membrane (biological process, GO:1904271)
- SLC38A2: involved in, ISS

L-serine import across plasma membrane (biological process, GO:1903812)
- SLC38A2: involved in, ISS

MAPK cascade (biological process, GO:0000165)
- MYC: involved in, ISS

absorption of visible light (biological process, GO:0016038)
- OPN1SW (Short-wave-sensitive opsin 1): involved in, ISS

activation of innate immune response (biological process, GO:0002218)
- TRIM5: involved in, ISS

activation of protein kinase B activity (biological process, GO:0032148)
- PPIA: involved in, ISS

alanine transport (biological process, GO:0032328)
- SLC38A2: involved in, ISS

amino acid import (biological process, GO:0043090)
- SLC38A2: involved in, ISS

amino acid transport (biological process, GO:0006865)
- SLC38A2: involved in, ISS

apoptotic process (biological process, GO:0006915)
- PPIA: involved in, ISS

caudate nucleus development (biological process, GO:0021757)
- FOXP2: involved in, ISS

cell adhesion molecule production (biological process, GO:0060352)
- PPIA: involved in, ISS

cellular response to UV-A (biological process, GO:0071492)
- OPN1SW: involved in, ISS

cellular response to diacyl bacterial lipopeptide (biological process, GO:0071726)
- TLR2 (Toll-like receptor 2): involved in, ISS

cellular response to interferon-alpha (biological process, GO:0035457)
- oas1: involved in, ISS

cellular response to lipopolysaccharide (biological process, GO:0071222)
- LDOC1 (Protein LDOC1): involved in, ISS

cellular response to muramyl dipeptide (biological process, GO:0071225)
- LDOC1: involved in, ISS

cellular response to oxidative stress (biological process, GO:0034599)
- PPIA: involved in, ISS

cellular response to sodium dodecyl sulfate (biological process, GO:0072707)
- ZNF16 (Zinc finger protein 16): involved in, ISS

cellular response to triacyl bacterial lipopeptide (biological process, GO:0071727)
- TLR2: involved in, ISS

central nervous system development (biological process, GO:0007417)
- ALDH5A1: involved in, ISS

chromatin remodeling (biological process, GO:0006338)
- MYC: involved in, ISS

chromosome organization (biological process, GO:0051276)
- MYC: involved in, ISS

cilium movement (biological process, GO:0003341)
- DNAAF4: involved in, ISS

defense response to Gram-positive bacterium (biological process, GO:0050830)
- MYD88 (Myeloid differentiation primary response protein MyD88): involved in, ISS

defense response to virus (biological process, GO:0051607)
- oas1: involved in, ISS
- MYD88: involved in, ISS
- APOBEC3G: involved in, ISS
- B6RC68 (2'-5' oligoadenylate synthase): involved in, ISS

detection of lipopolysaccharide (biological process, GO:0032497)
- TLR4: involved in, ISS

determination of left/right symmetry (biological process, GO:0007368)
- DNAAF4: involved in, ISS

endothelial cell activation (biological process, GO:0042118)
- PPIA: involved in, ISS

glycoprotein biosynthetic process (biological process, GO:0009101)
- SLC35G3: involved in, ISS

hematopoietic stem cell differentiation (biological process, GO:0060218)
- MEOX1: involved in, ISS

inner dynein arm assembly (biological process, GO:0036159)
- DNAAF4: involved in, ISS

intracellular iron ion homeostasis (biological process, GO:0006879)
- MYC: involved in, ISS

keratinocyte differentiation (biological process, GO:0030216)
- IVL (Involucrin): involved in, ISS

leukocyte chemotaxis (biological process, GO:0030595)
- PPIA: involved in, ISS

low-density lipoprotein particle receptor catabolic process (biological process, GO:0032802)
- PCSK9: involved in, ISS

macrophage activation (biological process, GO:0042116)
- TLR4: involved in, ISS PMID:10835634

male meiosis I (biological process, GO:0007141)
- ZSCAN21 (Zinc finger and SCAN domain-containing protein 21): involved in, ISS

melanin biosynthetic process (biological process, GO:0042438)
- ASIP: involved in, ISS

middle ear morphogenesis (biological process, GO:0042474)
- GSC (Homeobox protein goosecoid): involved in, ISS

mitochondrial electron transport, NADH to ubiquinone (biological process, GO:0006120)
- MT-ND4: involved in, ISS
- MT-ND2: involved in, ISS
- MT-ND6: involved in, ISS
- MT-ND3: involved in, ISS
- MT-ND5: involved in, ISS

mitochondrial respiratory chain complex I assembly (biological process, GO:0032981)
- MT-ND4: involved in, ISS
- MT-ND2: involved in, ISS
- MT-ND6: involved in, ISS
- MT-ND5: involved in, ISS

myelination (biological process, GO:0042552)
- ZNF24: involved in, ISS

myoblast migration involved in skeletal muscle regeneration (biological process, GO:0014839)
- MSTN: involved in, ISS

negative regulation of DNA-templated transcription (biological process, GO:0045892)
- MSX2: involved in, ISS
- Q15JE2 (Protein PML): involved in, ISS

negative regulation of adenylate cyclase-activating G protein-coupled receptor signaling pathway (biological process, GO:0106072)
- ASIP: involved in, ISS

negative regulation of angiogenesis (biological process, GO:0016525)
- Q15JE2: involved in, ISS

negative regulation of apoptotic process (biological process, GO:0043066)
- ZNF16: involved in, ISS
- MYC: involved in, ISS

negative regulation of cell division (biological process, GO:0051782)
- MYC: involved in, ISS

negative regulation of cell growth (biological process, GO:0030308)
- Q15JE2: involved in, ISS

negative regulation of monocyte differentiation (biological process, GO:0045656)
- MYC: involved in, ISS

negative regulation of myoblast proliferation (biological process, GO:2000818)
- MSTN: involved in, ISS

negative regulation of oxidative stress-induced intrinsic apoptotic signaling pathway (biological process, GO:1902176)
- PPIA: involved in, ISS

negative regulation of protein K48-linked ubiquitination (biological process, GO:0061944)
- PPIA: involved in, ISS

negative regulation of protein kinase activity (biological process, GO:0006469)
- PPIA: involved in, ISS

negative regulation of protein phosphorylation (biological process, GO:0001933)
- PPIA: involved in, ISS

negative regulation of satellite cell differentiation (biological process, GO:1902725)
- MSTN: involved in, ISS

negative regulation of skeletal muscle satellite cell proliferation (biological process, GO:1902723)
- MSTN: involved in, ISS

negative regulation of stress-activated MAPK cascade (biological process, GO:0032873)
- MYC: involved in, ISS
- PPIA: involved in, ISS

negative regulation of transcription by RNA polymerase II (biological process, GO:0000122)
- ZHX1: involved in, ISS

negative regulation of viral genome replication (biological process, GO:0045071)
- oas1: involved in, ISS
- B6RC68: involved in, ISS

neural crest cell fate specification (biological process, GO:0014036)
- GSC: involved in, ISS

neuron migration (biological process, GO:0001764)
- DNAAF4: involved in, ISS

neutral amino acid transport (biological process, GO:0015804)
- SLC38A2: involved in, ISS

neutrophil chemotaxis (biological process, GO:0030593)
- PPIA: involved in, ISS

osteoblast differentiation (biological process, GO:0001649)
- MSX2: involved in, ISS

outer dynein arm assembly (biological process, GO:0036158)
- DNAAF4: involved in, ISS

peptide cross-linking (biological process, GO:0018149)
- IVL: involved in, ISS

pituitary gland development (biological process, GO:0021983)
- HESX1: involved in, ISS

platelet activation (biological process, GO:0030168)
- PPIA: involved in, ISS

platelet aggregation (biological process, GO:0070527)
- PPIA: involved in, ISS

positive regulation of DNA-templated transcription (biological process, GO:0045893)
- MYC: involved in, ISS

positive regulation of MAPK cascade (biological process, GO:0043410)
- TRIM5: involved in, ISS
- PPIA: involved in, ISS

positive regulation of NLRP3 inflammasome complex assembly (biological process, GO:1900227)
- MYD88: involved in, ISS
- TLR4: involved in, ISS

positive regulation of canonical NF-kappaB signal transduction (biological process, GO:0043123)
- TRIM5: involved in, ISS

positive regulation of cell cycle phase transition (biological process, GO:1901989)
- ZNF16: involved in, ISS

positive regulation of cell population proliferation (biological process, GO:0008284)
- ZNF16: involved in, ISS

positive regulation of cholesterol efflux (biological process, GO:0010875)
- APOA1: involved in, ISS

positive regulation of epithelial cell proliferation (biological process, GO:0050679)
- MYC: involved in, ISS

positive regulation of erythrocyte differentiation (biological process, GO:0045648)
- ZNF16: involved in, ISS

positive regulation of fibroblast proliferation (biological process, GO:0048146)
- MYC: involved in, ISS

positive regulation of gene expression via chromosomal CpG island demethylation (biological process, GO:0044029)
- APEX1: involved in, ISS

positive regulation of insulin secretion (biological process, GO:0032024)
- PDX1 (Pancreas/duodenum homeobox protein 1): involved in, ISS

positive regulation of interleukin-1 beta production (biological process, GO:0032731)
- MYD88: involved in, ISS
- TLR4: involved in, ISS

positive regulation of kinase activity (biological process, GO:0033674)
- ZNF16: involved in, ISS

positive regulation of lamellipodium assembly (biological process, GO:0010592)
- MSTN: involved in, ISS

positive regulation of macrophage chemotaxis (biological process, GO:0010759)
- MSTN: involved in, ISS

positive regulation of megakaryocyte differentiation (biological process, GO:0045654)
- ZNF16: involved in, ISS

positive regulation of phagocytosis (biological process, GO:0050766)
- APOA1: involved in, ISS
- APOA2 (Apolipoprotein A-II): involved in, ISS

positive regulation of phospholipid efflux (biological process, GO:1902995)
- APOA1: involved in, ISS

positive regulation of protein phosphorylation (biological process, GO:0001934)
- PPIA: involved in, ISS

positive regulation of protein processing (biological process, GO:0010954)
- TNP2 (Nuclear transition protein 2): involved in, ISS

positive regulation of transcription by RNA polymerase II (biological process, GO:0045944)
- MYC: involved in, ISS

proline transport (biological process, GO:0015824)
- SLC38A2: involved in, ISS

protein K63-linked ubiquitination (biological process, GO:0070534)
- TRIM5: involved in, ISS

protein peptidyl-prolyl isomerization (biological process, GO:0000413)
- PPIA: involved in, ISS

protein stabilization (biological process, GO:0050821)
- APOA1: involved in, ISS
- APOA2: involved in, ISS

protein-containing complex assembly (biological process, GO:0065003)
- Q15JE2: involved in, ISS

proton motive force-driven ATP synthesis (biological process, GO:0015986)
- MT-ATP6: involved in, ISS

proton transmembrane transport (biological process, GO:1902600)
- MT-ATP6: involved in, ISS

putamen development (biological process, GO:0021758)
- FOXP2: involved in, ISS

rRNA metabolic process (biological process, GO:0016072)
- MYC: acts upstream of, ISS

regulation of DNA-templated transcription (biological process, GO:0006355)
- MYC: involved in, ISS

regulation of apoptotic process (biological process, GO:0042981)
- APEX1: involved in, ISS

regulation of apoptotic signaling pathway (biological process, GO:2001233)
- PPIA: involved in, ISS

regulation of glutamate secretion, neurotransmission (biological process, GO:1903294)
- SLC38A2: involved in, ISS

regulation of intracellular estrogen receptor signaling pathway (biological process, GO:0033146)
- DNAAF4: involved in, ISS

regulation of lipopolysaccharide-mediated signaling pathway (biological process, GO:0031664)
- TRIM5: involved in, ISS

regulation of mRNA stability (biological process, GO:0043488)
- APEX1: involved in, ISS

regulation of neuron apoptotic process (biological process, GO:0043523)
- PCSK9: involved in, ISS

regulation of proteasomal protein catabolic process (biological process, GO:0061136)
- DNAAF4: involved in, ISS

regulation of ribonuclease activity (biological process, GO:0060700)
- oas1: involved in, ISS
- B6RC68: involved in, ISS

regulation of somatic stem cell population maintenance (biological process, GO:1904672)
- MYC: involved in, ISS

regulation of telomere maintenance (biological process, GO:0032204)
- MYC: involved in, ISS

regulation of viral genome replication (biological process, GO:0045069)
- PPIA: involved in, ISS

respiratory chain complex IV assembly (biological process, GO:0008535)
- MT-CO3: involved in, ISS

respiratory electron transport chain (biological process, GO:0022904)
- UQCRFS1: involved in, ISS

response to UV-B (biological process, GO:0010224)
- IVL: involved in, ISS

response to hypoxia (biological process, GO:0001666)
- Q15JE2: involved in, ISS

response to xenobiotic stimulus (biological process, GO:0009410)
- MYC: involved in, ISS

sclerotome development (biological process, GO:0061056)
- MEOX1: involved in, ISS

somite development (biological process, GO:0061053)
- MEOX1: involved in, ISS

sperm DNA condensation (biological process, GO:0035092)
- TNP2: involved in, ISS

spermatogenesis (biological process, GO:0007283)
- PRM2 (Protamine-2): involved in, ISS
- ZSCAN21: involved in, ISS

succinate metabolic process (biological process, GO:0006105)
- ALDH5A1: involved in, ISS

telomere maintenance via telomere lengthening (biological process, GO:0010833)
- ZSCAN4 (Zinc finger and SCAN domain-containing protein 4): involved in, ISS

toll-like receptor 8 signaling pathway (biological process, GO:0034158)
- MYD88: involved in, ISS

transposable element silencing (biological process, GO:0010526)
- APOBEC3G: involved in, ISS

Golgi apparatus (cellular component, GO:0005794)
- PCSK9: located in, ISS
- TLR2: located in, ISS

Golgi membrane (cellular component, GO:0000139)
- SLC35G3: is active in, ISS

P-body (cellular component, GO:0000932)
- TRIM5: located in, ISS
- APOBEC3G: located in, ISS

PML body (cellular component, GO:0016605)
- Q15JE2: located in, ISS

PRC1 complex (cellular component, GO:0035102)
- RING1 (E3 ubiquitin-protein ligase RING1): part of, ISS

PcG protein complex (cellular component, GO:0031519)
- RING1: part of, ISS

cell surface (cellular component, GO:0009986)
- PCSK9: located in, ISS

centriole (cellular component, GO:0005814)
- CCHCR1 (Coiled-coil alpha-helical rod protein 1): located in, ISS

chromosome (cellular component, GO:0005694)
- PRM2: located in, ISS
- MYC: located in, ISS
- TNP2: located in, ISS

chromosome, telomeric region (cellular component, GO:0000781)
- ZSCAN4: located in, ISS

cornified envelope (cellular component, GO:0001533)
- IVL: located in, ISS

cytoplasm (cellular component, GO:0005737)
- SNCA: located in, ISS
- MEOX1: located in, ISS
- DNAAF4: located in, ISS
- APEX1: located in, ISS
- HTATIP2 (Protein HTATIP2): located in, ISS
- TRIM5: located in, ISS
- PCSK9: located in, ISS
- oas1: located in, ISS
- SRY (Sex-determining region Y protein): located in, ISS
- MYC: located in, ISS
- MYD88: located in, ISS
- APOBEC3G: located in, ISS
- B6RC68: located in, ISS
- PPIA: located in, ISS

cytoplasmic ribonucleoprotein granule (cellular component, GO:0036464)
- TRIM5: located in, ISS

cytosol (cellular component, GO:0005829)
- SNCA: located in, ISS
- PPIA: located in, ISS

dynein axonemal particle (cellular component, GO:0120293)
- DNAAF4: located in, ISS

early endosome (cellular component, GO:0005769)
- PCSK9: located in, ISS
- TLR4: located in, ISS

endoplasmic reticulum (cellular component, GO:0005783)
- PCSK9: located in, ISS

endoplasmic reticulum membrane (cellular component, GO:0005789)
- CYP2D6: located in, ISS

external side of plasma membrane (cellular component, GO:0009897)
- CCR5: located in, ISS

extracellular region (cellular component, GO:0005576)
- SNCA: located in, ISS
- MSTN: located in, ISS
- ASIP: located in, ISS
- PPIA: located in, ISS
- APOC1A (Apolipoprotein C-I, acidic form): located in, ISS

late endosome (cellular component, GO:0005770)
- PCSK9: located in, ISS

lipopolysaccharide receptor complex (cellular component, GO:0046696)
- TLR4: part of, ISS

lysosome (cellular component, GO:0005764)
- PCSK9: located in, ISS

membrane (cellular component, GO:0016020)
- SNCA: located in, ISS
- TLR2: located in, ISS

membrane raft (cellular component, GO:0045121)
- TLR2: located in, ISS

mitochondrial inner membrane (cellular component, GO:0005743)
- MT-CYB (Cytochrome b): located in, ISS
- MT-ND4: located in, ISS
- MT-ND2: located in, ISS
- COX7C (Cytochrome c oxidase subunit 7C, mitochondrial): located in, ISS
- NDUFA1 (NADH dehydrogenase [ubiquinone] 1 alpha subcomplex subunit 1): located in, ISS
- MT-ND6: located in, ISS
- COX8A (Cytochrome c oxidase subunit 8A, mitochondrial): located in, ISS
- MT-CO3: located in, ISS
- MT-ND4L: located in, ISS
- MT-CO2: located in, ISS
- MT-CO1: located in, ISS
- MT-ND3: located in, ISS
- MT-ND5: located in, ISS
- COX5A (Cytochrome c oxidase subunit 5A, mitochondrial): located in, ISS

mitochondrion (cellular component, GO:0005739)
- UQCRFS1: located in, ISS
- APEX1: located in, ISS

motile cilium (cellular component, GO:0031514)
- TAS2R43 (Taste receptor type 2 member 43): located in, ISS

nuclear speck (cellular component, GO:0016607)
- APEX1: located in, ISS
- SRY: located in, ISS

nucleolus (cellular component, GO:0005730)
- APEX1: located in, ISS
- Q15JE2: located in, ISS
- MYC: located in, ISS

nucleoplasm (cellular component, GO:0005654)
- APEX1: located in, ISS
- Q15JE2: located in, ISS
- MYC: located in, ISS

nucleosome (cellular component, GO:0000786)
- TNP2: part of, ISS

nucleus (cellular component, GO:0005634)
- SNCA: located in, ISS
- PRM2: located in, ISS
- MEOX1: located in, ISS
- DNAAF4: located in, ISS
- APEX1: located in, ISS
- TRIM5: located in, ISS
- oas1: located in, ISS
- ZNF16: located in, ISS
- SRY: located in, ISS
- MYC: located in, ISS
- MYD88: located in, ISS
- APOBEC3G: located in, ISS
- TNP2: located in, ISS
- HESX1: located in, ISS
- ZNF24: located in, ISS
- PPIA: located in, ISS
- ZHX1: is active in, ISS

perinuclear region of cytoplasm (cellular component, GO:0048471)
- OPN1SW: located in, ISS

photoreceptor inner segment (cellular component, GO:0001917)
- OPN1SW: located in, ISS

photoreceptor outer segment (cellular component, GO:0001750)
- OPN1SW: located in, ISS

plasma membrane (cellular component, GO:0005886)
- TAS2R16 (Taste receptor type 2 member 16): located in, ISS
- ICAM1 (Intercellular adhesion molecule 1): located in, ISS
- GPR34 (Probable G protein-coupled receptor 34): located in, ISS
- CCR5: located in, ISS
- CD22 (B-cell receptor CD22): located in, ISS
- SLC38A2: located in, ISS
- TLR4: located in, ISS
- OPN1SW: located in, ISS

proton-transporting ATP synthase complex (cellular component, GO:0045259)
- MT-ATP8 (ATP synthase F(0) complex subunit 8): part of, ISS
- MT-ATP6: part of, ISS

respiratory chain complex I (cellular component, GO:0045271)
- NDUFA1: part of, ISS
- MT-ND4L: part of, ISS

respiratory chain complex IV (cellular component, GO:0045277)
- MT-CO3: part of, ISS
- MT-CO2: part of, ISS
- MT-CO1: part of, ISS

ribonucleoprotein complex (cellular component, GO:1990904)
- APOBEC3G: part of, ISS

synapse (cellular component, GO:0045202)
- SNCA: located in, ISS
